# PMC11996883-jci-135-181659-s295.pdf-61-BCL11B_BCL11B

Organism: Homo sapiens
Source: Harmonizome dataset Rummagene Transcription Factor Associations 2026
Set type: transcription factor
Association: gene-transcription factor associations from automated text-mining of biomedical literature
Measurement: association by text-mining

Genes (18):
ARHGAP26, BRD4, CBL, CEBPA, CREBBP, DNM2, EP300, EZH2, HRAS, JAK2, KMT2A, MYB, NSD2, NT5C2, PRPF8, SH2B3, TAL1, TP53

Study: PMC11996883
